Spastic Paraplegia Type 4
Homo sapiens, DisGeNET, all sources

UMLS: C3711371
Class: Disease or Syndrome

Score below 0.1, mostly text-mined (7):
- SPAST (spastin)
- DPY30 (dpy-30 histone methyltransferase complex regulatory subunit)
- SPG7 (SPG7 matrix AAA peptidase subunit, paraplegin)
- ATL1 (atlastin GTPase 1)
- IFT122 (intraflagellar transport 122)
- SPG16 (spastic paraplegia 16 (complicated, X-linked recessive))
- SPG11 (SPG11 vesicle trafficking associated, spatacsin)
